Organism: Mus musculus
Source: Gene Ontology annotations
Aspect: molecular function
Evidence codes: IEA electronic annotation; ISO sequence orthology; ISS sequence or structural similarity

Genes annotated directly (2):
- Ep300 (E1A binding protein p300): enables, ISS; IEA; ISO
- Kat5 (K(lysine) acetyltransferase 5): enables, ISS; IEA; ISO

GO term: peptide 2-hydroxyisobutyryltransferase activity
Catalysis of the reaction: 2-hydroxyisobutyryl-CoA + lysine in peptide = CoA + N-2-hydroxyisobutyryl-lysine-peptide.
Identifier: GO:0106226
Parent terms: is a acyltransferase activity, transferring groups other than amino-acyl groups
